Chromatin modifying enzymes
Homo sapiens, miEAA, miRPathDB Reactome mature

microRNAs (58):
- hsa-miR-92b-5p
- hsa-miR-34a-5p
- hsa-miR-6835-5p
- hsa-miR-484
- hsa-miR-29c-5p
- hsa-miR-4483
- hsa-miR-6745
- hsa-miR-4758-5p
- hsa-miR-1306-3p
- hsa-miR-8057
- hsa-miR-2277-5p
- hsa-miR-27a-3p
- hsa-miR-760
- hsa-miR-95-3p
- hsa-miR-4766-5p
- hsa-miR-346
- hsa-miR-1276
- hsa-miR-7515
- hsa-miR-5693
- hsa-miR-6802-5p
- hsa-miR-6766-5p
- hsa-miR-21-5p
- hsa-miR-146a-3p
- hsa-miR-6839-3p
- hsa-miR-138-5p
- hsa-miR-17-5p
- hsa-miR-296-3p
- hsa-miR-6793-5p
- hsa-miR-6822-3p
- hsa-miR-3179
- hsa-miR-6748-5p
- hsa-miR-1238-5p
- hsa-miR-1180-3p
- hsa-miR-29a-3p
- hsa-miR-4481
- hsa-miR-652-3p
- hsa-miR-324-3p
- hsa-miR-1293
- hsa-miR-186-5p
- hsa-miR-6759-5p
- hsa-miR-194-5p
- hsa-miR-181b-5p
- hsa-miR-363-5p
- hsa-miR-193b-3p
- hsa-miR-324-5p
- hsa-miR-4745-5p
- hsa-miR-22-3p
- hsa-miR-3154
- hsa-miR-127-5p
- hsa-let-7i-3p
- hsa-miR-3940-5p
- hsa-miR-365a-3p
- hsa-miR-92a-3p
- hsa-miR-4507
- hsa-miR-615-3p
- hsa-miR-6756-5p
- hsa-miR-1296-3p
- hsa-miR-98-5p
